Triphalangeal hallux
Homo sapiens, Human Phenotype Ontology gene annotations

A hallux (big toe) with three phalanges in a single, proximo-distal axis.

Identifier: HP:0032612
Parent terms: is a Abnormal hallux phalanx morphology

Genes with this phenotype in their diseases (2):
- IFT122 (intraflagellar transport 122): cranioectodermal dysplasia 1 (OMIM:218330, 1/2)
- SMO (smoothened, frizzled class receptor): Curry-Jones syndrome (OMIM:601707, 1/10)
